positive regulation of NMDA glutamate receptor activity (GO:1904783)
Homo sapiens, miEAA, GO Annotations indirect mature

microRNAs (63):
- hsa-miR-125a-5p
- hsa-miR-185-5p
- hsa-miR-6785-5p
- hsa-miR-155-5p
- hsa-miR-495-3p
- hsa-miR-27a-3p
- hsa-miR-129-1-3p
- hsa-miR-149-3p
- hsa-miR-26b-5p
- hsa-miR-765
- hsa-miR-98-5p
- hsa-miR-1249-5p
- hsa-miR-4736
- hsa-miR-6811-3p
- hsa-miR-6883-5p
- hsa-miR-4539
- hsa-miR-6797-5p
- hsa-miR-214-5p
- hsa-miR-2116-3p
- hsa-miR-4680-5p
- hsa-miR-181a-5p
- hsa-miR-150-5p
- hsa-miR-92a-3p
- hsa-miR-335-5p
- hsa-miR-30b-3p
- hsa-miR-7106-5p
- hsa-miR-4728-5p
- hsa-miR-1233-5p
- hsa-miR-15b-5p
- hsa-miR-3689b-3p
- hsa-miR-3689a-3p
- hsa-miR-218-5p
- hsa-miR-129-2-3p
- hsa-miR-3665
- hsa-miR-7150
- hsa-miR-3689c
- hsa-miR-6780a-5p
- hsa-miR-532-5p
- hsa-miR-206
- hsa-miR-24-3p
- hsa-let-7g-3p
- hsa-miR-532-3p
- hsa-miR-6814-5p
- hsa-miR-9500
- hsa-miR-6779-5p
- hsa-miR-6799-5p
- hsa-miR-6778-5p
- hsa-miR-16-5p
- hsa-miR-124-3p
- hsa-miR-4633-5p
- hsa-miR-4779
- hsa-miR-409-3p
- hsa-miR-618
- hsa-miR-1273h-5p
- hsa-miR-128-3p
- hsa-miR-744-3p
- hsa-miR-518a-5p
- hsa-miR-6514-3p
- hsa-miR-6077
- hsa-miR-15a-5p
- hsa-miR-29b-3p
- hsa-miR-4713-5p
- hsa-miR-1-3p
